Organism: Sus scrofa
Source: Gene Ontology annotations
Aspect: cellular component
Evidence codes: IEA electronic annotation

Genes annotated directly: located in, IEA (4):
IFT172, NME8, PITHD1, ROPN1

GO term: sperm cytoplasmic droplet
A small amount of cytoplasm surrounded by a cell membrane that is generally retained in spermatozoa after spermiogenesis, when the majority of the cytoplasm is phagocytosed by Sertoli cells to produce what are called residual bodies. Initially, the droplet is located at the neck just behind the head of an elongated spermatid. During epididymal transit, the cytoplasmic droplet migrates caudally to the annulus at the end of the midpiece; the exact position and time varies by species. The cytoplasmic droplet consists of lipids, lipoproteins, RNAs, a variety of hydrolytic enzymes, receptors, ion channels, and Golgi-derived vesicles. The droplet may be involved in regulatory volume loss (RVD) at ejaculation, and in most species, though not in humans, the cytoplasmic droplet is lost at ejaculation. Note that the cytoplasmic droplet is distinct from 'excessive residual cytoplasm' that sometimes remains in epididymal spermatozoa, particularly when spermiogenesis has been disrupted.
Identifier: GO:0097598
Synonyms: sperm residual cytoplasm
Parent terms: is a cytoplasmic vesicle
